determination of adult lifespan (GO:0008340)
Homo sapiens, miEAA, GO Annotations indirect mature

microRNAs (250):
hsa-miR-205-5p hsa-miR-6501-5p hsa-miR-106a-5p hsa-miR-6864-5p hsa-miR-5590-3p hsa-miR-616-5p hsa-miR-4763-3p hsa-miR-3973 hsa-miR-6071 hsa-miR-206 hsa-miR-6803-5p hsa-miR-504-5p hsa-miR-125b-5p hsa-miR-4725-3p hsa-miR-1185-1-3p hsa-miR-200a-3p hsa-miR-520g-3p hsa-miR-153-5p hsa-miR-6883-5p hsa-miR-4318 hsa-miR-6794-3p hsa-miR-4650-5p hsa-miR-4423-5p hsa-miR-1228-3p hsa-miR-7515
hsa-miR-30c-5p hsa-miR-337-3p hsa-miR-5693 hsa-miR-6835-5p hsa-miR-4666a-3p hsa-miR-20a-5p hsa-miR-8087 hsa-miR-137-3p hsa-miR-548at-5p hsa-miR-3926 hsa-miR-6809-3p hsa-miR-30b-5p hsa-miR-5007-5p hsa-miR-4434 hsa-miR-4271 hsa-miR-125a-5p hsa-miR-6785-5p hsa-miR-7151-3p hsa-miR-222-3p hsa-miR-214-3p hsa-miR-28-5p hsa-miR-335-5p hsa-miR-548s hsa-miR-3179 hsa-miR-377-3p
hsa-miR-19a-3p hsa-miR-381-3p hsa-miR-5193 hsa-miR-1250-3p hsa-miR-5196-3p hsa-miR-215-5p hsa-miR-6828-3p hsa-miR-8085 hsa-miR-638 hsa-miR-491-5p hsa-miR-6749-3p hsa-miR-4682 hsa-miR-4789-5p hsa-miR-367-5p hsa-miR-1-3p hsa-miR-221-3p hsa-miR-193b-3p hsa-miR-1207-5p hsa-miR-4288 hsa-miR-4659a-3p hsa-miR-193a-3p hsa-miR-5702 hsa-miR-18a-5p hsa-miR-1225-3p hsa-miR-4475
hsa-miR-3529-3p hsa-miR-663a hsa-miR-223-3p hsa-miR-582-3p hsa-miR-375-3p hsa-miR-324-3p hsa-miR-3689d hsa-miR-6129 hsa-miR-6842-5p hsa-miR-505-5p hsa-miR-4644 hsa-miR-330-3p hsa-miR-384 hsa-miR-4276 hsa-miR-632 hsa-miR-19b-3p hsa-miR-6752-5p hsa-miR-6133 hsa-miR-6882-5p hsa-miR-1247-3p hsa-miR-6787-3p hsa-miR-6499-3p hsa-miR-513b-3p hsa-miR-6879-3p hsa-miR-484
hsa-miR-6780b-5p hsa-miR-151a-5p hsa-miR-5703 hsa-miR-28-3p hsa-miR-588 hsa-miR-6731-5p hsa-miR-202-5p hsa-miR-660-3p hsa-miR-5197-5p hsa-miR-7150 hsa-miR-4531 hsa-miR-92a-1-5p hsa-miR-92a-2-5p hsa-miR-25-3p hsa-let-7a-3p hsa-miR-937-5p hsa-miR-214-5p hsa-miR-324-5p hsa-miR-4742-3p hsa-miR-6126 hsa-miR-194-3p hsa-miR-106b-5p hsa-miR-7161-5p hsa-miR-4510 hsa-miR-300
hsa-miR-1296-3p hsa-miR-142-5p hsa-miR-3685 hsa-miR-371b-5p hsa-miR-605-5p hsa-miR-513c-5p hsa-miR-615-3p hsa-miR-8071 hsa-miR-155-5p hsa-miR-4516 hsa-miR-185-5p hsa-miR-1264 hsa-miR-4635 hsa-miR-409-3p hsa-miR-5587-3p hsa-miR-383-5p hsa-miR-26a-1-3p hsa-miR-548u hsa-miR-3176 hsa-let-7b-3p hsa-miR-877-3p hsa-miR-6751-5p hsa-miR-3652 hsa-miR-6128 hsa-miR-34a-5p
hsa-miR-4768-5p hsa-miR-608 hsa-let-7f-1-3p hsa-miR-1304-3p hsa-miR-27a-3p hsa-miR-24-3p hsa-miR-30a-5p hsa-miR-98-3p hsa-miR-3622b-3p hsa-miR-4795-5p hsa-miR-216a-5p hsa-miR-4651 hsa-miR-16-5p hsa-miR-6756-5p hsa-miR-33a-3p hsa-miR-4639-3p hsa-miR-30e-5p hsa-miR-6833-3p hsa-miR-1185-2-3p hsa-miR-6765-3p hsa-miR-2110 hsa-miR-150-3p hsa-miR-10b-5p hsa-miR-1231 hsa-miR-6760-5p
hsa-miR-4695-3p hsa-miR-4286 hsa-miR-3165 hsa-miR-4728-5p hsa-miR-561-3p hsa-miR-1267 hsa-miR-4693-5p hsa-miR-6875-3p hsa-miR-1249-5p hsa-miR-3187-3p hsa-miR-3622a-3p hsa-miR-6127 hsa-miR-155-3p hsa-miR-21-5p hsa-miR-1233-5p hsa-miR-4697-3p hsa-miR-1909-3p hsa-miR-582-5p hsa-miR-371a-5p hsa-miR-7110-5p hsa-miR-26a-5p hsa-miR-196b-5p hsa-miR-1285-3p hsa-miR-4701-5p hsa-miR-5694
hsa-miR-6722-3p hsa-miR-30d-5p hsa-miR-372-5p hsa-miR-4736 hsa-miR-3922-3p hsa-miR-192-5p hsa-miR-6797-5p hsa-miR-4306 hsa-miR-518c-3p hsa-miR-218-5p hsa-miR-7111-3p hsa-miR-942-5p hsa-miR-622 hsa-miR-744-3p hsa-miR-150-5p hsa-miR-3671 hsa-miR-6825-5p hsa-miR-7849-3p hsa-miR-4680-3p hsa-miR-373-5p hsa-miR-3065-5p hsa-let-7f-2-3p hsa-miR-6766-5p hsa-miR-454-3p hsa-miR-23b-3p
hsa-miR-224-5p hsa-miR-1972 hsa-miR-125b-1-3p hsa-miR-4430 hsa-miR-15a-5p hsa-miR-4435 hsa-miR-612 hsa-miR-4659b-3p hsa-miR-514b-5p hsa-miR-17-5p hsa-miR-149-3p hsa-miR-613 hsa-miR-6130 hsa-miR-520h hsa-miR-892a hsa-miR-4427 hsa-miR-3664-5p hsa-miR-485-5p hsa-miR-4753-3p hsa-miR-5003-5p hsa-miR-3650 hsa-miR-5187-3p hsa-miR-6880-5p hsa-miR-6755-3p hsa-miR-6778-5p
